Set: digestive tract development
Species: Homo sapiens
Database: Harmonizome dataset GO Biological Process Annotations 2015
Description: The process whose specific outcome is the progression of the digestive tract over time, from its formation to the mature structure. The digestive tract is the anatomical structure through which food passes and is processed. (Gene Ontology, GO_0048565)
Link: http://amigo.geneontology.org/amigo/term/GO:0048565
Set type: biological process

Genes (54):
- STRA6 (signaling receptor and transporter of retinol STRA6)
- ADA (adenosine deaminase)
- FGFR2 (fibroblast growth factor receptor 2)
- ASS1 (argininosuccinate synthase 1)
- CPS1 (carbamoyl-phosphate synthase 1)
- ALX4 (ALX homeobox 4)
- PCSK5 (proprotein convertase subtilisin/kexin type 5)
- CTNNB1 (catenin beta 1)
- TNF (tumor necrosis factor)
- CLMP (CXADR like cell adhesion molecule)
- CHD8 (chromodomain helicase DNA binding protein 8)
- COL3A1 (collagen type III alpha 1 chain)
- CXCL8 (C-X-C motif chemokine ligand 8)
- ITGA6 (integrin subunit alpha 6)
- TGFBR2 (transforming growth factor beta receptor 2)
- MYB (MYB proto-oncogene, transcription factor)
- RB1 (RB transcriptional corepressor 1)
- KIT (KIT proto-oncogene, receptor tyrosine kinase)
- TGFB3 (transforming growth factor beta 3)
- FOXF2 (forkhead box F2)
- SMO (smoothened, frizzled class receptor)
- ALDH1A2 (aldehyde dehydrogenase 1 family member A2)
- NKX2-6 (NK2 homeobox 6)
- CYP1A1 (cytochrome P450 family 1 subfamily A member 1)
- FGF9 (fibroblast growth factor 9)
- FAT4 (FAT atypical cadherin 4)
- OTC (ornithine transcarbamylase)
- PKD1 (polycystin 1, transient receptor potential channel interacting)
- HRH2 (histamine receptor H2)
- GLI2 (GLI family zinc finger 2)
- CCKBR (cholecystokinin B receptor)
- MIXL1 (Mix paired-like homeobox)
- VPS52 (VPS52 subunit of GARP complex)
- SALL1 (spalt like transcription factor 1)
- GLI3 (GLI family zinc finger 3)
- CCNB1 (cyclin B1)
- RARRES2 (retinoic acid receptor responder 2)
- DCHS1 (dachsous cadherin-related 1)
- COBL (cordon-bleu WH2 repeat protein)
- TGFB1 (transforming growth factor beta 1)
- NKX2-2 (NK2 homeobox 2)
- DAB1 (DAB adaptor protein 1)
- TGFB2 (transforming growth factor beta 2)
- PKDCC (protein kinase domain containing, cytoplasmic)
- IFT172 (intraflagellar transport 172)
- TK1 (thymidine kinase 1)
- OXTR (oxytocin receptor)
- WNT5A (Wnt family member 5A)
- RARB (retinoic acid receptor beta)
- MYOCD (myocardin)
- FOXF1 (forkhead box F1)
- ITGB4 (integrin subunit beta 4)
- PDX1 (pancreatic and duodenal homeobox 1)
- NR1H4 (nuclear receptor subfamily 1 group H member 4)
